Transcription factor: ZNF883 (zinc finger protein 883)
Species: Homo sapiens
Database: ChEA3 tissue library, breast
Content: genes co-expressed with the factor in samples of this tissue

Co-expressed genes (300):
MYBL1, RSPO2, RPL39P40, C8orf88, FOXE1, INA, CD70, SOWAHD, RP11-513O17.1, MEIOB, HTR1B, PURG, SIM1, PRKDC, ELAVL2, GPR180, RP11-611L7.2, NXPH2, C20orf141, CTSB, SUZ12, ZNF727, RBBP4, UAP1, EEF1DP5,
ZBTB5, YTHDF3, RP11-404P21.9, GGH, RP11-79D8.2, HOXC10, ZNF300, RNF2P1, HSP90AA1, SIGMAR1, ADAM9, GGACT, CDCA2, RRAGC, GNPDA1, STAC, ZNF569, CXADR, DAG1, RP11-372E1.7, SUSD5, ARMC1, OLFM1, MYH15, FXR1,
STT3A, CDKN2C, SLC39A14, ST8SIA2, KCNH1, PSIP1, GBA1, LAMP1, NFYAP1, HEXB, IFNA20P, STAM, RP11-248C1.4, RP11-415I12.2, ABC13-48559800H2.1, POGLUT2, ADAMTS3, INTS9, MLLT10P1, XPO7, PRUNE2, LMO4, UBXN2B, AGPAT5, RNF182,
MAK16, RP11-686D22.7, MTAP, GLDC, CTC-512J14.1, NEMP1, ADGRL2, HS2ST1, COPA, TBX18, MFAP2, COPS5, MTX1LP, ZNF354C, LAMP2, DIRAS1, SMIM10, ANPEP, MFN1, KCNMA1, SIX1, ACACA, YEATS2, VXN, NLN,
IPO8, MBTPS2, POLR1E, GNB4, RHOT1, SMARCA1, ZFP69B, SSR2, GPC6, PLOD1, GPR158, GTF3C4, FAM86B2, LOXL2, CDC25B, IFNWP19, PPP4R4, TMLHE, VPS26B, TAF2, ANKFY1, RTN3, CTD-2503O16.1, SCML2, TERF1,
RIMOC1, PAQR9, ZNF98, GANAB, ENAH, RP11-730A19.9, TMX2, OSBP, ALX1, ZNF35, GAGE2E, RPL39P38, ZNF658B, GAGE2A, MLLT10P2, TFRC, PRDX4, TNKS, MTFR1, CT45A3, PRLR, ERI1, RP11-535M15.2, ERVV-2, TP53BP2,
DZIP1, ROBO1, ALPK2, RP11-598P20.3, PCDHB17P, NF1, TGS1, HACD1, FOXM1, RP11-686D22.3, BPNT2, HMMR, SNAPC3, WNK1, RP11-61N20.3, C21orf91, CKAP2, RPN2, SOWAHA, RAVER2, TCTN3, NUDT11, GPR107, LLNLR-285B5.1, KDM1B,
AK2, PCDHGA7, USP13, PAFAH1B1, CNOT7, BDKRB1, DNAJB4, CCDC92B, ARFGEF1, MTERF3, GAGE13, GPX8, SMARCC1, RGS3, UCHL1, FAM81A, NRDC, TMED5, PLAA, MTMR9, SMC4, TOR1B, ARL9, MCCC1, ZMYM4,
DYRK3, TTI1, ZW10, ZFP91, GPAT4, PPP2CB, WWTR1, ENTREP3, TLE4, GAGE12F, GAGE12G, PSMD5, GOLGA7, CLCN5, VDAC3, COMMD2, PBK, KCNQ5, LURAP1L, ACOT1, IPO5, AF146191.6, CUL4B, TCEA1, TMSB10P2,
WNT5B, TRIM60P18, FKTN, APLN, MRPL15, WASF1, MID1, ZIC2, ZNHIT6, USP54, FOXG1, CCN3, KIRREL1, ATP2B4, WRN, PCDHA1, BNC2, AAR2, NFRKB, ZNF532, CALR, UHRF2, PCDHA3, CHORDC1, MALT1,
ZNF518B, DSTN, TIPRL, RPL39P25, CUL4A, RP11-263F14.3, CRYZ, RP11-680E19.2, ACLY, DCLK2, LYPLA1, PATL1, SMCR8, PHACTR4, UBAP2L, WASHC2A, CIMAP3, DESI2, ERLIN1, RP11-318G8.1, IPO9, PEG10, KIAA1143, SNX16, TRAM1,
CDK5RAP2, C4orf46, NRSN2, TCP1, NIPSNAP2, RP11-777F6.3, SIRT4, UBE2V2, MTCL2, SMIM19, STT3B, RPSAP41, GMPS, C5orf34, MATCAP2, NXN, GTF2E2, KPNA4, MMGT1, TRPS1, ATP6V1H, FNTA, TPX2, FADS2, AP2B1
